Rare Diseases AutoRIF Gene Lists
Organism: Homo sapiens
Source: Enrichr
Each entry lists genes associated with a disease.

APP, BCR, POR, TPO, MAL, POLK, RARA (Tracheobronchopathia osteoplastica)
RNF32, NOM1, TBX1, PSD, SHH, LSS, KIZ, LMBR1 (Triphalangeal thumb polysyndactyly syndrome)
SARS1, GLA, ITCH, APOL1, GPI (Trypanosomiasis Human East-African)
BAD, PIP, MARS1, SARS1, GLA, ITCH, APOL1, ACR (Trypanosomiasis Human West-African)
TGM1, RSPO4, TCHH, PADI3, ANG, TGM3, LAT (Uncombable hair syndrome)
XK, IFT88, IFT172, FANCB, PTEN, HOXD13, GLI2 (VACTERL hydrocephaly)
CD4, PIP, PMP22, AFP, POLG2, POLG, LCT (Van Goethem syndrome)
HNF1A, SRI, HBA1, GFAP, EGFR (Vascular hyalinosis)
ABR, DIAPH3, MAL, NF2, KRIT1, MVD, COCH, CAPS (Vestibulocochlear dysfunction progressive)
BCR, CA2, MGP, GGCX, PIP, GLA (Warfarin syndrome)
PRKN, GBA1, NPY, GFAP, MSC, VIP (Parkinson disease 3)
KL, PRKRA, ATP7B, THAP1, TUBB4A (Whispering dysphonia hereditary)
EYA1, KIT, SNAI2, MITF, SNAI1, SOX10, ABO, PAX3 (White forelock with malformations)
KL, MUC1, FGR, C5, IL6, CD68, C3 (Wilson-Mikity syndrome)
TGFB1, SCD, SATB2, GORAB, STAR, PYCR1, ALDH18A1, ATP6V0A2 (Wrinkly skin syndrome)
SCML1, F8, RAI2, TRIO, PTER, PIGA, FANCB, AP1S2 (X chromosome monosomy Xp22 pter)
MECP2, CDKL5, DLG4, FMR1, GAA, RHO, RAC1, PQBP1 (X-linked mental retardation type Martinez)
MED12, ALAS2, YWHAE, COL4A5, OFD1, UPF3B (X-linked mental retardation type Raynaud)
NMS, AOX1, XDH, SLC2A9, SLC22A12 (Xanthinuria type 2)
POU2F1, EDNRB, SP1, MITF, SOX10, HCFC1 (Yemenite deaf-blind hypopigmentation syndrome)
BCR, OLAH, KAT6B, PTPN11, FOXL2 (Young Simpson syndrome)
VAC14, MTMR2, CA2, KIT, PIKFYVE, HP, PI3, FIG4 (Yunis Varon syndrome)
